GO term: deNEDDylase activity
Species: Drosophila melanogaster
Database: Gene Ontology annotations
Description: An isopeptidase activity that cleaves NEDD8 from a target protein to which it is conjugated.
Identifier: GO:0019784
Synonyms: NEDD8-specific protease activity
Parent terms: is a ubiquitin-like protein peptidase activity
Child terms with annotated genes: cysteine-type deNEDDylase activity (1); metal-dependent deNEDDylase activity (1)
Aspect: molecular function
Evidence codes: IBA biological aspect of ancestor; IEA electronic annotation; NAS non-traceable author statement

Genes annotated directly (2):
- CSN5 (COP9 signalosome subunit 5): enables, IBA
- Den1 (Deneddylase 1): enables, IEA; IBA

Complexes and other annotated entities (2):
- COP9 signalosome complex: enables, NAS PMID:10531038
- COP9 signalosome complex, testis-specific variant: enables, NAS PMID:10531038
